ATP11C (Homo sapiens): relations recorded in curated interaction databases

ATP11C interacts with ATP11A (BioGRID) [PMID 33961781]; ATP6V0A2 (IntAct/BioGRID) [PMID 28514442, 33961781]; AZGP1 (BioGRID) [PMID 33961781]; BCAM (IntAct/BioGRID) [PMID 28514442, 33961781]; BTF3 (BioGRID) [PMID 33644029]; CANX (BioGRID) [PMID 35271311]; CFTR (IntAct) [PMID 36012204]; CHRNA9 (BioGRID) [PMID 26186194]; CLRN2 (BioGRID) [PMID 33961781]; CST4 (BioGRID) [PMID 33961781]; GCNT3 (BioGRID) [PMID 33961781]; GPR21 (IntAct/BioGRID) [PMID 28514442, 33961781]; GPRC5D (BioGRID) [PMID 33961781]; HTR3C (BioGRID) [PMID 26186194]; IGHM (BioGRID) [PMID 33961781]; JCHAIN (BioGRID) [PMID 33961781]; KCNMB3 (BioGRID) [PMID 33961781]; LACRT (BioGRID) [PMID 33961781]; LAMP2 (BioGRID) [PMID 34079125]; LAMP3 (BioGRID) [PMID 34079125]; LCN1 (BioGRID) [PMID 33961781]; LGALS9 (IntAct/BioGRID) [PMID 26186194, 28514442]; LRRC55 (BioGRID) [PMID 33961781]; LTF (BioGRID) [PMID 33961781]; LYPD3 (BioGRID) [PMID 26186194].
ATP11C interacts with MARCKSL1 (IntAct/BioGRID) [PMID 28514442]; MBLAC2 (IntAct/BioGRID) [PMID 28514442, 33961781]; MCAM (BioGRID) [PMID 26186194]; MFSD4A (IntAct/BioGRID) [PMID 28514442]; MS4A6E (BioGRID) [PMID 33961781]; MTUS2 (IntAct/BioGRID) [PMID 28514442, 33961781]; MUC1 (IntAct/BioGRID) [PMID 28514442]; NKAIN1 (BioGRID) [PMID 33961781]; NMUR2 (IntAct/BioGRID) [PMID 28514442]; NPC1 (BioGRID) [PMID 33144569]; NRN1 (IntAct/BioGRID) [PMID 28514442, 33961781]; OR10H2 (BioGRID) [PMID 33961781]; OSBP (BioGRID) [PMID 35271311]; P2RY1 (IntAct/BioGRID) [PMID 28514442, 33961781]; PIGR (BioGRID) [PMID 33961781]; PMAIP1 (BioGRID) [PMID 32913203]; POPDC2 (BioGRID) [PMID 26186194]; PPIA (BioGRID) [PMID 33961781]; PPIB (BioGRID) [PMID 33961781]; PRR4 (BioGRID) [PMID 33961781]; PTGIR (IntAct/BioGRID) [PMID 28514442, 33961781]; PTH1R (IntAct/BioGRID) [PMID 26186194, 28514442]; RAB2A (BioGRID) [PMID 34079125]; RXFP1 (BioGRID) [PMID 33961781]; SCGB1D1 (BioGRID) [PMID 33961781].
ATP11C interacts with SCGB2A1 (BioGRID) [PMID 33961781]; SCN2B (BioGRID) [PMID 26186194]; SEMA7A (IntAct/BioGRID) [PMID 28514442, 33961781]; SFPQ (IntAct/BioGRID) [PMID 30021884]; SFT2D1 (BioGRID) [PMID 33961781]; SIDT2 (BioGRID) [PMID 33961781]; SLC14A1 (BioGRID) [PMID 33961781]; SLC17A2 (IntAct/BioGRID) [PMID 28514442, 33961781]; SLC22A2 (BioGRID) [PMID 33961781]; SLC2A1 (BioGRID) [PMID 33961781]; SLC34A2 (IntAct/BioGRID) [PMID 28514442, 33961781]; SLC39A12 (IntAct/BioGRID) [PMID 28514442]; SLC43A3 (BioGRID) [PMID 33961781]; SLC6A1 (BioGRID) [PMID 33961781]; SLCO4C1 (BioGRID) [PMID 33961781]; STS (IntAct/BioGRID) [PMID 28514442, 33961781]; STX12 (BioGRID) [PMID 35271311]; TAS1R2 (BioGRID) [PMID 33961781]; TMC4 (BioGRID) [PMID 33961781]; TMEM107 (IntAct/BioGRID) [PMID 28514442, 33961781]; TMEM17 (IntAct/BioGRID) [PMID 26638075]; TMEM185A (IntAct/BioGRID) [PMID 26186194, 28514442, 33961781]; TMEM230 (BioGRID) [PMID 33961781]; TMEM30A (IntAct/BioGRID) [PMID 21914794, 31571211, 33961781]; TMEM63A (IntAct/BioGRID) [PMID 28514442, 33961781].
ATP11C interacts with TNFRSF10C (BioGRID) [PMID 33961781]; TRIM67 (BioGRID) [PMID 36215168]; TTYH1 (BioGRID) [PMID 33961781]; UPK1A (IntAct/BioGRID) [PMID 28514442]; VAMP3 (BioGRID) [PMID 35271311]; VIRMA (BioGRID) [PMID 29507755]; ZACN (IntAct/BioGRID) [PMID 26186194, 28514442, 33961781]; ZDHHC12 (BioGRID) [PMID 33961781].
ATP11C is in a complex with TMEM30A (IntAct) [PMID 14681455, 20961850, 21914794, 25315773, 26567335, 27458383 and 1 more].